Organism: Homo sapiens
Source: Harmonizome dataset GO Biological Process Annotations 2015
Set type: biological process

Genes (7):
- COL9A1 (collagen type IX alpha 1 chain)
- COMP (cartilage oligomeric matrix protein)
- MMP13 (matrix metallopeptidase 13)
- RARA (retinoic acid receptor alpha)
- RARB (retinoic acid receptor beta)
- THBS1 (thrombospondin 1)
- THBS3 (thrombospondin 3)

Set: growth plate cartilage development
The process whose specific outcome is the progression of the cartilage that will provide a scaffold for mineralization of endochondral bones as they elongate or grow. (Gene Ontology, GO_0003417)
Link: http://amigo.geneontology.org/amigo/term/GO:0003417
